Increased circulating renin level
Homo sapiens, DisGeNET, all sources

UMLS: C0240783
Class: Finding

Score 0.1 to 0.3 (10):
CLCNKB CYP11A1 CYP11B2 HSD3B2 KCNJ1 KCNJ10 NR3C2 SLC12A1 SLC12A3 MAGED2
